# lepr

Organism: Homo sapiens
Source: Harmonizome dataset GeneRIF Biological Term Annotations
Set type: biological term
Association: gene-biological term associations from literature-supported statements describing functions of genes
Measurement: association by literature curation

leptin receptor. The protein encoded by this gene belongs to the gp130 family of cytokine receptors that are known to stimulate gene transcription via activation of cytosolic STAT proteins. This protein is a receptor for leptin (an adipocyte-specific hormone that regulates body weight), and is involved in the regulation of fat metabolism, as well as in a novel hematopoietic pathway that is required for normal lymphopoiesis. Mutations in this gene have been associated with obesity and pituitary dysfunction. Alternatively spliced transcript variants encoding different isoforms have been described for this gene. It is noteworthy that this gene and LEPROT gene (GeneID:54741) share the same promoter and the first 2 exons, however, encode distinct proteins (PMID:9207021).[provided by RefSeq, Nov 2010] (NCBI Entrez Gene Database, 3953)

Genes (29):
ADIPOQ ADIPOR2 ADRB2 ARVCF CKS2 CPT1A CRP CRY1 CXCL8 DRD2 GHRL HNF1A IL4 IL6 INSR LEP LEPQTL1 LEPR LRP5 MC4R NAMPT PNPLA3 PON1 PPARG RETN
RNASEL SH2B1 TNF TRIB3
